GOMF_TRANSLATION_ELONGATION_FACTOR_ACTIVITY
Mus musculus, MSigDB 2026.2.Mm, GO molecular function

translation elongation factor activity

Exact source: GO:0003746

Members (13):
Eef1a1 Eef1a2 Eef1b2 Eef1d Eef1g Eef2 Eefsec Eif5a Eif5a2 Gfm1 Gtpbp1 Tsfm Tufm
